Organism: Homo sapiens
Source: Enrichr library BioPlex 2017
Set type: proteins that physically interact with the named protein or belong to its complex
Resource: http://bioplex.hms.harvard.edu/

Genes (11):
FBXW11, SNRNP27, ATE1, RBFOX2, VAC14, HNRNPLL, RBM42, SLC39A12, TRIM11, SYNCRIP, RBMX

Gene set: QKI
